Organism: Mus musculus
Source: Alliance of Genome Resources disease annotations
Evidence codes: IEA electronic annotation

Associated genes (1):
- Ltc4s (leukotriene C4 synthase): implicated via orthology, IEA based on LTC4S (Hsa)

Disease: aspirin allergy
A drug allergy that has allergic trigger acetylsalicylic acid.
Identifier: DOID:0040002
Synonyms: acetylsalicylic acid allergy; ASA allergy
Parent terms: is a drug allergy
